Organism: Homo sapiens
Source: CellMarker 2.0
Tissue: Bone marrow
Condition: normal

Marker genes (10):
- IL32 (interleukin 32): experiment (PMID 35260165)
- MS4A2 (membrane spanning 4-domains A2): experiment (PMID 32302573)
- TPSAB2: experiment (PMID 32302573)
- CPA3 (carboxypeptidase A3): experiment (PMID 32302573)
- KIT (KIT proto-oncogene, receptor tyrosine kinase): experiment (PMID 32302573)
- CD8A (CD8 subunit alpha): experiment (PMID 32325141)
- JUNB (JunB proto-oncogene, AP-1 transcription factor subunit): experiment (PMID 35260165)
- CD3E (CD3 epsilon subunit of T-cell receptor complex): experiment (PMID 35260165)
- TPSAB1 (tryptase alpha/beta 1): experiment (PMID 32302573)
- IL7R (interleukin 7 receptor): experiment (PMID 35260165)

Cell type: CD8+ T cell, Bone marrow
Cell Ontology: CL:0000625
Papers: Single cell analysis of the mechanism of myeloid cell targeted therapy for colon cancer. Cell 2020 (PMID 32302573) | Defective Sec61α1 underlies a novel cause of autosomal dominant severe congenital neutropenia. The Journal of allergy and clinical immunology 2020 (PMID 32325141) | Hematopoietic differentiation is characterized by a transient peak of entropy at a single-cell level. BMC biology 2022 (PMID 35260165)
